# sodium channel complex

Organism: Sus scrofa
Source: Gene Ontology annotations
Aspect: cellular component
Evidence codes: IBA biological aspect of ancestor; IEA electronic annotation

An ion channel complex through which sodium ions pass.

Genes annotated directly (5):
- SCNN1A (sodium channel epithelial 1 subunit alpha): part of, IBA; IEA
- SCNN1B (sodium channel epithelial 1 subunit beta): part of, IBA; IEA
- SCNN1D (sodium channel epithelial 1 subunit delta): part of, IBA
- SCNN1G (sodium channel epithelial 1 subunit gamma): part of, IBA; IEA
- TRPM4 (transient receptor potential cation channel subfamily M member 4): part of, IEA

Further genes annotated to more specific terms (25):
CACNA1A, CACNA1B, CACNA1C, CACNA1F, CACNA1G, CACNA1I, GRIK2, GRIK3, GRIK5, NALCN, NALF1, SCN10A, SCN11A, SCN1A, SCN1B, SCN2A, SCN2B, SCN3A, SCN3B, SCN4A, SCN4B, SCN5A, SCN7A, SCN8A, SCN9A

Identifier: GO:0034706
Parent terms: is a cation channel complex
Child terms with annotated genes: voltage-gated sodium channel complex (22); kainate selective glutamate receptor complex (3)
